Organism: Homo sapiens
Source: Probes & Drugs

Targets (4):
- ITGAM (integrin subunit alpha M): biochemical pActivity 4.0
- ITGB3 (integrin subunit beta 3): biochemical pActivity 6.9
- ITGA2B (integrin subunit alpha 2b): biochemical pActivity 6.9
- ITGB2 (integrin subunit beta 2): biochemical pActivity 4.0

Compound: PD086185
